phosphoglucosamine mutase activity
Dictyostelium discoideum, Gene Ontology annotations

Catalysis of the reaction: alpha-D-glucosamine 1-phosphate = D-glucosamine 6-phosphate.

Identifier: GO:0008966
Parent terms: is a intramolecular phosphotransferase activity
Aspect: molecular function
Evidence codes: IBA biological aspect of ancestor; IEA electronic annotation

Genes annotated directly (1):
- DDB_G0281789 (hypothetical protein): enables, IEA; IBA
